# BTG2

Organism: Homo sapiens
Source: miEAA, NPInter mature

microRNAs (254):
hsa-miR-646, hsa-miR-93-3p, hsa-miR-3137, hsa-miR-3177-3p, hsa-miR-532-3p, hsa-miR-134-5p, hsa-miR-363-3p, hsa-miR-15b-3p, hsa-miR-548k, hsa-miR-145-3p, hsa-miR-548t-5p, hsa-miR-217-5p, hsa-miR-606, hsa-miR-421, hsa-miR-4275, hsa-miR-146a-3p, hsa-miR-3681-3p, hsa-miR-1197, hsa-miR-3185, hsa-miR-765, hsa-miR-548j-5p, hsa-miR-875-3p, hsa-miR-3136-5p, hsa-miR-4265, hsa-miR-1284,
hsa-miR-575, hsa-miR-519e-3p, hsa-miR-376a-5p, hsa-miR-216a-3p, hsa-miR-495-3p, hsa-miR-4322, hsa-miR-572, hsa-miR-330-3p, hsa-miR-374a-3p, hsa-miR-519d-3p, hsa-miR-20b-3p, hsa-miR-518e-3p, hsa-miR-877-3p, hsa-miR-618, hsa-miR-3121-3p, hsa-miR-1827, hsa-miR-548i, hsa-miR-410-3p, hsa-miR-541-3p, hsa-miR-4277, hsa-miR-141-3p, hsa-miR-589-3p, hsa-miR-670-3p, hsa-miR-154-3p, hsa-miR-924,
hsa-miR-3199, hsa-miR-802, hsa-miR-199b-3p, hsa-miR-508-3p, hsa-miR-600, hsa-miR-29b-2-5p, hsa-miR-126-3p, hsa-miR-29c-3p, hsa-miR-103a-2-5p, hsa-miR-4296, hsa-miR-548a-5p, hsa-miR-4284, hsa-miR-587, hsa-miR-4262, hsa-miR-659-3p, hsa-miR-764, hsa-miR-548l, hsa-miR-548s, hsa-miR-25-3p, hsa-miR-548x-3p, hsa-miR-515-3p, hsa-miR-27a-3p, hsa-miR-433-3p, hsa-miR-3184-5p, hsa-miR-650,
hsa-miR-1283, hsa-miR-365a-3p, hsa-miR-219a-1-3p, hsa-miR-582-3p, hsa-miR-32-3p, hsa-miR-486-3p, hsa-miR-181b-5p, hsa-miR-92b-3p, hsa-miR-4500, hsa-miR-193b-3p, hsa-miR-548w, hsa-miR-320e, hsa-miR-424-3p, hsa-miR-623, hsa-miR-155-3p, hsa-miR-423-3p, hsa-miR-15a-3p, hsa-miR-1207-3p, hsa-miR-1265, hsa-miR-550a-5p, hsa-miR-4251, hsa-miR-711, hsa-miR-3157-5p, hsa-miR-367-3p, hsa-miR-2116-3p,
hsa-miR-30b-3p, hsa-miR-548c-3p, hsa-miR-492, hsa-miR-4287, hsa-miR-455-3p, hsa-miR-1252-5p, hsa-miR-27b-3p, hsa-miR-146b-3p, hsa-miR-138-2-3p, hsa-miR-4282, hsa-miR-124-3p, hsa-miR-3118, hsa-miR-377-3p, hsa-miR-125b-1-3p, hsa-miR-4329, hsa-miR-338-3p, hsa-miR-570-3p, hsa-miR-3119, hsa-miR-548q, hsa-miR-22-3p, hsa-miR-128-3p, hsa-miR-1236-3p, hsa-miR-186-3p, hsa-miR-101-3p, hsa-miR-449c-3p,
hsa-miR-548u, hsa-miR-3154, hsa-miR-3192-5p, hsa-miR-1253, hsa-miR-1275, hsa-miR-3120-3p, hsa-miR-125a-3p, hsa-miR-628-3p, hsa-miR-520h, hsa-miR-381-3p, hsa-miR-16-1-3p, hsa-miR-579-3p, hsa-miR-637, hsa-miR-9-3p, hsa-miR-761, hsa-miR-3200-3p, hsa-miR-107, hsa-miR-7153-5p, hsa-miR-1248, hsa-miR-1324, hsa-miR-24-1-5p, hsa-miR-34b-3p, hsa-miR-142-3p, hsa-miR-3132, hsa-miR-365b-3p,
hsa-miR-644a, hsa-miR-432-3p, hsa-miR-548b-3p, hsa-miR-302a-3p, hsa-miR-181a-3p, hsa-miR-940, hsa-miR-2113, hsa-miR-506-3p, hsa-miR-431-3p, hsa-miR-340-3p, hsa-miR-212-3p, hsa-miR-892b, hsa-miR-548d-3p, hsa-miR-767-3p, hsa-miR-205-3p, hsa-miR-3166, hsa-miR-369-3p, hsa-miR-520d-3p, hsa-miR-485-3p, hsa-miR-196b-3p, hsa-miR-3162-5p, hsa-miR-300, hsa-miR-3151-5p, hsa-miR-200a-3p, hsa-miR-1290,
hsa-miR-3140-3p, hsa-miR-4458, hsa-miR-218-1-3p, hsa-miR-657, hsa-miR-125b-2-3p, hsa-miR-2355-5p, hsa-miR-1238-3p, hsa-miR-374b-3p, hsa-miR-98-5p, hsa-miR-24-2-5p, hsa-miR-4306, hsa-miR-181d-5p, hsa-miR-487a-3p, hsa-miR-342-3p, hsa-miR-3188, hsa-miR-497-3p, hsa-miR-6884-5p, hsa-miR-4267, hsa-miR-1276, hsa-miR-548v, hsa-miR-2114-3p, hsa-miR-188-3p, hsa-miR-2117, hsa-miR-539-5p, hsa-miR-20a-3p,
hsa-miR-21-3p, hsa-miR-3202, hsa-miR-185-3p, hsa-miR-3173-3p, hsa-miR-144-3p, hsa-miR-3164, hsa-miR-106a-3p, hsa-miR-199a-3p, hsa-miR-1224-3p, hsa-miR-556-3p, hsa-miR-590-3p, hsa-miR-631, hsa-miR-596, hsa-miR-149-3p, hsa-miR-544b, hsa-miR-591, hsa-miR-1266-5p, hsa-miR-132-3p, hsa-miR-524-3p, hsa-miR-370-3p, hsa-miR-548h-5p, hsa-miR-195-3p, hsa-miR-3194-5p, hsa-miR-339-3p, hsa-miR-4254,
hsa-miR-619-3p, hsa-miR-526b-3p, hsa-miR-3133, hsa-miR-520g-3p, hsa-miR-2115-3p, hsa-miR-548n, hsa-miR-92a-1-5p, hsa-miR-499a-3p, hsa-miR-4270, hsa-miR-3125, hsa-miR-493-3p, hsa-miR-2277-3p, hsa-miR-502-3p, hsa-miR-106b-3p, hsa-miR-889-3p, hsa-miR-559, hsa-miR-1305, hsa-miR-4319, hsa-miR-214-3p, hsa-miR-181c-3p, hsa-miR-17-3p, hsa-miR-29a-3p, hsa-miR-202-3p, hsa-miR-4314, hsa-miR-615-3p,
hsa-miR-6838-5p, hsa-miR-513a-3p, hsa-miR-944, hsa-miR-511-5p
